abnormal autophagy
Rattus norvegicus, Rat Genome Database, Mammalian Phenotype annotations

abnormal catabolic process involving the degradation of a cell's own components through the lysosomal machinery

Identifier: MP:0008260
Synonyms: abnormal autophagocytosis
Parent terms: is a abnormal metabolism; is a abnormal cell physiology
Child terms with annotated genes: abnormal mitophagy (1); impaired autophagy (1)

Genes whose perturbation gives this phenotype (1):
- Cryba1 (crystallin, beta A1): PMID:21266465

Further genes annotated to more specific terms (2):
- Lamp2 (lysosome associated membrane protein 2)
- Slc9a6 (solute carrier family 9 member A6)
